Relations of Homo sapiens CDCA7 in curated interaction databases, through Pathway Commons

CDCA7 interacts with APEX1 (BioGRID) [PMID 28986522]; APP (BioGRID) [PMID 21244100, 21832049]; HTT (IntAct) [PMID 32814053]; PARP2 (IntAct) [PMID 21812934]; SFN (BioGRID) [PMID 26186194]; WFS1 (IntAct) [PMID 32814053]; YWHAG (IntAct/BioGRID) [PMID 28514442, 33961781]; YWHAH (IntAct/BioGRID) [PMID 26186194, 28514442]; YWHAQ (BioGRID) [PMID 26186194]; YWHAZ (IntAct/BioGRID) [PMID 26186194, 28514442, 33961781].